# ZNF560

Organism: Homo sapiens
Source: miEAA, NPInter mature

microRNAs (4):
- hsa-miR-138-2-3p
- hsa-miR-486-3p
- hsa-miR-490-3p
- hsa-miR-493-5p
